Organism: Rattus norvegicus
Source: Alliance of Genome Resources disease annotations
Evidence codes: IEA electronic annotation

Associated genes (1):
- Slc9a7 (solute carrier family 9 member A7): implicated via orthology, IEA based on SLC9A7 (Hsa)

Disease: X-linked intellectual developmental disorder 108
A syndromic X-linked intellectual disability characterized by global developmental delay, delayed walking, and poor speech acquisition that has material basis in hemizygous mutation in the SLC9A7 gene on chromosome Xp11.3.
Identifier: DOID:0111844
Synonyms: MRX108; XLID108; X-linked mental retardation 108
Parent terms: is a syndromic X-linked intellectual disability; is a X-linked recessive disease
